Curated Gene Ontology annotations of one organism
Evidence codes: ISS sequence or structural similarity

cytochrome-c oxidase activity (molecular function, GO:0004129)
- MT-CO1 (Cytochrome c oxidase subunit 1): enables, ISS; contributes to, ISS

mitochondrial inner membrane (cellular component, GO:0005743)
- MT-CO1: located in, ISS

respiratory chain complex IV (cellular component, GO:0045277)
- MT-CO1: part of, ISS

Organism: Pappogeomys bulleri
